Organism: Homo sapiens
Source: Enrichr library Elsevier Pathway Collection
Set type: genes taking part in a curated pathway
Resource: http://www.transgene.ru/disease-pathways/

Genes (11):
ACAT1, APP, CASP3, CYCS, G6PD, HSD17B10, HSPA1A, MCU, MICU1, OGDH, SLC8B1

Gene list: Tricarboxylic Acid Cycle Enzymes Involvement in Alzheimer Disease
